Gene set: positive regulation of transforming growth factor beta production
Species: Homo sapiens
Database: Harmonizome dataset GO Biological Process Annotations
Description: Any process that activates or increases the frequency, rate, or extent of production of transforming growth factor-beta. (Gene Ontology, GO_0071636)
Link: http://amigo.geneontology.org/amigo/term/GO:0071636
Set type: biological process
Association: gene-biological process associations from curated gene annotations
Measurement: association by literature curation

Genes (13):
- THBS1 (thrombospondin 1)
- SERPINF2 (serpin family F member 2)
- PTGS2 (prostaglandin-endoperoxide synthase 2)
- WNT11 (Wnt family member 11)
- ATF2 (activating transcription factor 2)
- ATP6AP2 (ATPase H+ transporting accessory protein 2)
- FOXP3 (forkhead box P3)
- CD46 (CD46 molecule)
- SERPINB7 (serpin family B member 7)
- SMAD3 (SMAD family member 3)
- CD34 (CD34 molecule)
- XCL1 (X-C motif chemokine ligand 1)
- CX3CL1 (C-X3-C motif chemokine ligand 1)
